# Abnormal Ameloblast Morphology MP:0002650

Organism: Mus musculus
Source: Enrichr library MGI Mammalian Phenotype Level 4 2024
Set type: genes associated with a phenotype
Resource: http://www.informatics.jax.org/

Genes (13):
- Ambn (ameloblastin)
- Amelx (amelogenin, X-linked)
- Amtn (amelotin)
- Bcl11b (B cell leukemia/lymphoma 11B)
- Enam (enamelin)
- Fam20a (FAM20A, golgi associated secretory pathway pseudokinase)
- Lama3 (laminin, alpha 3)
- Mmp20 (matrix metallopeptidase 20 (enamelysin))
- Nectin1 (nectin cell adhesion molecule 1)
- Pax9 (paired box 9)
- Postn (periostin, osteoblast specific factor)
- Sp3 (trans-acting transcription factor 3)
- Sp6 (trans-acting transcription factor 6)
